# breast cancer cell

Organism: Homo sapiens
Source: Harmonizome dataset TISSUES Curated Tissue Protein Expression Evidence Scores
Set type: tissue
Association: protein-tissue associations by integrating evidence from manual literature curation
Measurement: association by literature curation

Breast cancer is an uncontrolled growth of malignant breast tissue. Most breast cancers begin in the milk ducts: these are called intraductal cancers. A few, like lobular cancer, start in the milk sacs or lobes. (BRENDA Tissue and Enzyme Source Ontology, BTO_0000150)

Genes (281):
BARD1, USP15, CUL1, KRIT1, STARD3, H1-2, TRAF4, PACSIN3, POU5F1B, PSMC1, ZBED8L, MEAK7, RPLP2, SEMA6B, TFAP2C, CTSO, RIMBP2, BCAR1, PEX1, PARS2, ABCG2, UBE2K, B4GALT5, CYP4Z1, PTP4A1,
MUCL1, TFAP2B, LCK, NDUFA13, TRIM24, HMMR, PPP1R8, PIAS3, PGAM2, PTK6, TNKS2, HMGB1, TAOK2, CHRNA7, RAE1, BIRC5, DDR1, JTB, HSPA5, MDM4, PA2G4, CENPE, RRM2, EGLN2, AVPR2,
RER1, DIP2A, STK4, RGS12, CARMIL1, BLTP2, TPM3, SEL1L2, SRXN1, KRT81, SPNS1, USP7, FKBP4, SH2B1, BPHL, RHEB, DNAJC11, SLC3A2, ACIN1, NCOA4, SLC9A6, MATR3, MMP13, SMARCC1, PEPD,
VWF, NUPR1, RPS16, POMGNT1, GYG2, WDR5, TXNRD1, SYCP1, COPRS, OGDH, GON4L, HSPD1, STC2, KTN1, ENAH, IMMT, RARB, EBAG9, LMO4, MUC1, FASTKD4, VIM, PSMD5, HSPB1, SARNP,
NPIPB3, SMAD1, RRM1, SCARB2, LMAN1, GPSM1, ZMYND8, ADAM9, VPS13C, SYNE4, HIVEP2, LSM4, COA4, PLK4, PLS3, SAFB, CDK1, ARHGAP35, KANSL1, GLS2, CEP85L, STK26, ZCCHC3, SNCG, TNRC18,
CHRFAM7A, PRLR, NONO, HNRNPK, PKP4, CSTF3, SNX14, MAP7D1, TPM1, KPNA1, TPP2, NRG1, FIBP, METTL17, OTUD4, MPHOSPH10, CEP170B, UAP1, SYNCRIP, SLC23A2, CALCR, RNF31, VCPIP1, RPS6KA2, ACT,
PGAM1, PPP4C, PMCH, RPS19, TERF2, CCT8, PTBP1, ADAM15, SRPRB, TPT1, KPNA2, CCNT1, CEP162, ACTN4, TRPC4AP, EIF3A, CCDC134, PMPCA, GABRB2, ERBB2, RHOA, CLTC, MTHFD1L, KRT16, INF2,
KIAA0586, MMP17, BOD1L1, GNL2, ZNF202, DCAF1, DEPDC1B, ANKRD6, PHF19, GABRA5, INSIG1, EIF3E, HNRNPC, PRPS2, SNRPD2, RPL29, TXN, HDLBP, SFXN4, RPS27, MFGE8, LARP1, TFF1, TUBG1, LRRC59,
COL4A3, MC1R, CASC3, GREB1, TUBB, EVPL, LGALS1, NSUN5, SLC9A4, UHRF1, INO80C, NOTCH2, WNK1, ANK3, PDCD11, TPD52, TMEM259, CD44, ETV5, LASP1, KRT7, CMAS, MAGED2, RPAP1, REV1,
ESR1, ABCF1, TP73, SOD2, PTP4A2, BLID, KPNB1, S100A11, TRIM45, DIAPH1, CANT1, TP53I3, RPS12, CHEK1, BAZ2B, LYSMD3, PSMD6, IKBKG, MYH4, CENPF, ERH, SLC2A5, MCM10, KDM5B, SPEF2,
PCYOX1, RIC3, TPI1, PRSS50, PDIA3, STK3, SIGMAR1, CASP8AP2, PRMT5, TIMP3, CFAP298, TPM2, CAPZA2, TBX3, PTPN13, SP100, WWP1, ICE2, RBM25, YPEL3, DIAPH3, RXRB, PPP2R5A, PTPN14, ING2,
POTEF, PSMA6, PGR, ERBB4, TPD52L1, ING1
